Organism: Homo sapiens
Source: MSigDB 2026.2.Hs, GO biological process

Members (10):
CARTPT, INS, MC4R, NAPEPLD, NMU, NPSR1, NPY2R, PYY, RETN, UCN

Gene set: GOBP_NEGATIVE_REGULATION_OF_FEEDING_BEHAVIOR
negative regulation of feeding behavior
Exact source: GO:2000252
